Set: megakaryoblast
Species: Homo sapiens
Database: Harmonizome dataset TISSUES Experimental Tissue Protein Expression Evidence Scores
Description: The earliest cytologically identifiable precursor in the thrombocytic series, a large cell that matures to form a promegakaryocyte. (BRENDA Tissue and Enzyme Source Ontology, BTO_0001164)
Set type: tissue
Association: protein-tissue associations by integrating evidence from experimental studies
Measurement: association by data aggregation

Genes (77):
- GTF2H4 (general transcription factor IIH subunit 4)
- FLNA (filamin A)
- SPTBN4 (spectrin beta, non-erythrocytic 4)
- NCF1 (neutrophil cytosolic factor 1)
- ENPP1 (ectonucleotide pyrophosphatase/phosphodiesterase 1)
- VCL (vinculin)
- SPTB (spectrin beta, erythrocytic)
- DDI1 (DDI proteasomal shuttling factor 1)
- GPI (glucose-6-phosphate isomerase)
- SPTBN2 (spectrin beta, non-erythrocytic 2)
- NHERF4 (NHERF family PDZ scaffold protein 4)
- WDFY3 (WD repeat and FYVE domain containing 3)
- SMC3 (structural maintenance of chromosomes 3)
- SPTA1 (spectrin alpha, erythrocytic 1)
- VWF (von Willebrand factor)
- CLTC (clathrin heavy chain)
- NBEAL1 (neurobeachin like 1)
- DIAPH1 (diaphanous related formin 1)
- MMRN1 (multimerin 1)
- SPATA17 (spermatogenesis associated 17)
- F5 (coagulation factor V)
- ZNF559 (zinc finger protein 559)
- TAF1B (TATA-box binding protein associated factor, RNA polymerase I subunit B)
- WNT8B (Wnt family member 8B)
- UBE2O (ubiquitin conjugating enzyme E2 O)
- DAAM2 (dishevelled associated activator of morphogenesis 2)
- TPP2 (tripeptidyl peptidase 2)
- UTRN (utrophin)
- HSP90AA1 (heat shock protein 90 alpha family class A member 1)
- VCP (valosin containing protein)
- CCT3 (chaperonin containing TCP1 subunit 3)
- LRRC57 (leucine rich repeat containing 57)
- YARS1 (tyrosyl-tRNA synthetase 1)
- DYNC1H1 (dynein cytoplasmic 1 heavy chain 1)
- NEXN (nexilin F-actin binding protein)
- IRF7 (interferon regulatory factor 7)
- SLC12A1 (solute carrier family 12 member 1)
- PDIA4 (protein disulfide isomerase family A member 4)
- EHD1 (EH domain containing 1)
- UNC13D (unc-13 homolog D)
- COPA (coat protein complex I subunit alpha)
- ALB (albumin)
- MYO18A (myosin XVIIIA)
- LTF (lactotransferrin)
- HSP90B1 (heat shock protein 90 beta family member 1)
- TMC1 (transmembrane channel like 1)
- CASS4 (Cas scaffold protein family member 4)
- CFAP36 (cilia and flagella associated protein 36)
- WDR44 (WD repeat domain 44)
- ZSCAN12 (zinc finger and SCAN domain containing 12)
- WDR1 (WD repeat domain 1)
- CCDC181 (coiled-coil domain containing 181)
- KIF16B (kinesin family member 16B)
- HK1 (hexokinase 1)
- DAAM1 (dishevelled associated activator of morphogenesis 1)
- FGB (fibrinogen beta chain)
- FGA (fibrinogen alpha chain)
- DCTN1 (dynactin subunit 1)
- STIP1 (stress induced phosphoprotein 1)
- CNGB1 (cyclic nucleotide gated channel subunit beta 1)
- ARHGAP45 (Rho GTPase activating protein 45)
- ACLY (ATP citrate lyase)
- CREB1 (cAMP responsive element binding protein 1)
- NBEAL2 (neurobeachin like 2)
- P4HB (prolyl 4-hydroxylase subunit beta)
- UGGT1 (UDP-glucose glycoprotein glucosyltransferase 1)
- UGGT2 (UDP-glucose glycoprotein glucosyltransferase 2)
- ANK1 (ankyrin 1)
- PIEZO2 (piezo type mechanosensitive ion channel component 2)
- GPD2 (glycerol-3-phosphate dehydrogenase 2)
- PYGL (glycogen phosphorylase L)
- PYGB (glycogen phosphorylase B)
- UBR4 (ubiquitin protein ligase E3 component n-recognin 4)
- SYTL4 (synaptotagmin like 4)
- PSPC1 (paraspeckle component 1)
- CREM (cAMP responsive element modulator)
- VPS13A (vacuolar protein sorting 13 homolog A)
